Gene set: sparse hair
Species: Homo sapiens
Database: Harmonizome dataset HPO Gene-Disease Associations
Description: Reduced density of hairs. (Human Phenotype Ontology, HP_0008070)
Link: http://compbio.charite.de/hpoweb/showterm?id=HP:0008070
Set type: phenotype
Association: gene-phenotype associations by mapping disease genes to disease phenotypes
Measurement: association by data aggregation

Genes (97):
- UBE3B (ubiquitin protein ligase E3B)
- DSP (desmoplakin)
- PCNT (pericentrin)
- TRPS1 (transcriptional repressor GATA binding 1)
- TBX3 (T-box transcription factor 3)
- AXIN2 (axin 2)
- SF3B4 (splicing factor 3b subunit 4)
- AR (androgen receptor)
- DOLK (dolichol kinase)
- BRAF (B-Raf proto-oncogene, serine/threonine kinase)
- GJB2 (gap junction protein beta 2)
- TCOF1 (treacle ribosome biogenesis factor 1)
- CLDN1 (claudin 1)
- DCAF17 (DDB1 and CUL4 associated factor 17)
- PQBP1 (polyglutamine binding protein 1)
- SHOC2 (SHOC2 leucine rich repeat scaffold protein)
- PYCR1 (pyrroline-5-carboxylate reductase 1)
- SLC7A7 (solute carrier family 7 member 7)
- LMNA (lamin A/C)
- OFD1 (OFD1 centriole and centriolar satellite protein)
- RIN2 (Ras and Rab interactor 2)
- GJB6 (gap junction protein beta 6)
- DSG4 (desmoglein 4)
- TMCO1 (transmembrane and coiled-coil domains 1)
- FIG4 (FIG4 phosphoinositide 5-phosphatase)
- MSX1 (msh homeobox 1)
- KRT85 (keratin 85)
- TINF2 (TERF1 interacting nuclear factor 2)
- ERCC6 (ERCC excision repair 6, chromatin remodeling factor)
- RECQL4 (RecQ like helicase 4)
- ALDH18A1 (aldehyde dehydrogenase 18 family member A1)
- KCTD1 (potassium channel tetramerization domain containing 1)
- TERC (telomerase RNA component)
- EDA (ectodysplasin A)
- LIPH (lipase H)
- LPAR6 (lysophosphatidic acid receptor 6)
- GJA1 (gap junction protein alpha 1)
- ARID1A (AT-rich interaction domain 1A)
- EZH2 (enhancer of zeste 2 polycomb repressive complex 2 subunit)
- CDH3 (cadherin 3)
- SMAD4 (SMAD family member 4)
- SMARCA4 (SWI/SNF related BAF chromatin remodeling complex subunit ATPase 4)
- IFT43 (intraflagellar transport 43)
- PTDSS1 (phosphatidylserine synthase 1)
- SKIC3 (SKI3 subunit of superkiller complex)
- ESCO2 (establishment of sister chromatid cohesion N-acetyltransferase 2)
- EBP (EBP cholestenol delta-isomerase)
- DKC1 (dyskerin pseudouridine synthase 1)
- KAT6B (lysine acetyltransferase 6B)
- KRAS (KRas proto-oncogene, GTPase)
- ALX1 (ALX homeobox 1)
- ERCC8 (ERCC excision repair 8, CSA ubiquitin ligase complex subunit)
- ZMPSTE24 (zinc metallopeptidase STE24)
- KIFBP (kinesin family binding protein)
- POC1A (POC1 centriolar protein A)
- EDAR (ectodysplasin A receptor)
- SPINK5 (serine peptidase inhibitor Kazal type 5)
- EDARADD (EDAR associated via death domain)
- NFKBIA (NFKB inhibitor alpha)
- SMARCB1 (SWI/SNF related BAF chromatin remodeling complex subunit B1)
- NECTIN4 (nectin cell adhesion molecule 4)
- MAP3K1 (mitogen-activated protein kinase kinase kinase 1)
- NSUN2 (NOP2/Sun RNA methyltransferase 2)
- HR (HR lysine demethylase and nuclear receptor corepressor)
- IFT122 (intraflagellar transport 122)
- SEC23A (SEC23 homolog A, COPII component)
- PORCN (porcupine O-acyltransferase)
- UBR1 (ubiquitin protein ligase E3 component n-recognin 1)
- MPLKIP (M-phase specific PLK1 interacting protein)
- PIGL (phosphatidylinositol glycan anchor biosynthesis class L)
- SAT1 (spermidine/spermine N1-acetyltransferase 1)
- RMRP (RNA component of mitochondrial RNA processing endoribonuclease)
- SKIC2 (SKI2 subunit of superkiller complex)
- WNT10A (Wnt family member 10A)
- HRAS (HRas proto-oncogene, GTPase)
- B3GALT6 (beta-1,3-galactosyltransferase 6)
- WDR35 (WD repeat domain 35)
- MED12 (mediator complex subunit 12)
- MBTPS2 (membrane bound transcription factor peptidase, site 2)
- BANF1 (barrier to autointegration nuclear assembly factor 1)
- ANOS1 (anosmin 1)
- CBL (Cbl proto-oncogene)
- SATB2 (SATB homeobox 2)
- TP63 (tumor protein p63)
- MGAT2 (alpha-1,6-mannosyl-glycoprotein 2-beta-N-acetylglucosaminyltransferase)
- NECTIN1 (nectin cell adhesion molecule 1)
- ATP7A (ATPase copper transporting alpha)
- DSC3 (desmocollin 3)
- RNU4ATAC (RNA, U4atac small nuclear)
- ST14 (ST14 transmembrane serine protease matriptase)
- NOP10 (NOP10 ribonucleoprotein)
- TRPV3 (transient receptor potential cation channel subfamily V member 3)
- CTC1 (CST telomere replication complex component 1)
- KRT17 (keratin 17)
- SMARCA2 (SWI/SNF related BAF chromatin remodeling complex subunit ATPase 2)
- IKBKG (inhibitor of nuclear factor kappa B kinase regulatory subunit gamma)
- B4GALT7 (beta-1,4-galactosyltransferase 7)
